GO term: regulation of release of sequestered calcium ion into cytosol by sarcoplasmic reticulum
Species: Rattus norvegicus
Database: Gene Ontology annotations
Description: Any process that modulates the rate, frequency or extent of release of sequestered calcium ion into cytosol by the sarcoplasmic reticulum, the process in which the release of sequestered calcium ion by sarcoplasmic reticulum into cytosol occurs via calcium release channels.
Identifier: GO:0010880
Parent terms: is a regulation of release of sequestered calcium ion into cytosol
Regulates: regulates release of sequestered calcium ion into cytosol by sarcoplasmic reticulum
Child terms with annotated genes: regulation of cardiac muscle contraction by regulation of the release of sequestered calcium ion (23); regulation of skeletal muscle contraction by regulation of release of sequestered calcium ion (6)
Aspect: biological process
Evidence codes: IBA biological aspect of ancestor; IDA direct assay; IEA electronic annotation; IMP mutant phenotype; ISO sequence orthology; ISS sequence or structural similarity

Genes annotated directly (14):
- Akap6 (A-kinase anchoring protein 6): involved in, IMP PMID:12709444; IBA
- Calm1 (calmodulin 1): involved in, IBA; IEA; ISO
- Calm2 (calmodulin 2): involved in, IBA; IEA; ISO
- Calm3 (calmodulin 3): involved in, IBA; IEA; ISO
- Calml3 (calmodulin-like 3): involved in, IBA
- Camk2d (calcium/calmodulin-dependent protein kinase II delta): involved in, IDA (occurs in regular ventricular cardiac myocyte) PMID:12676813
- Dhrs7c (dehydrogenase/reductase 7C): acts upstream of or within, ISO | involved in, ISS; ISO
- Dmd (dystrophin): involved in, IEA; ISO
- Fkbp1b (FKBP prolyl isomerase 1B): acts upstream of or within, ISO | involved in, ISO
- Gstm7 (glutathione S-transferase, mu 7): involved in, IEA
- Mir1 (microRNA 1): acts upstream of, ISO | involved in, ISO
- Mir1a-1 (microRNA 1a-1): acts upstream of, ISO | involved in, ISO
- Nol3 (nucleolar protein 3): involved in, IMP PMID:23382383
- Trdn (triadin): involved in, IMP PMID:17569730; IBA; ISO

Genes annotated directly: involved in, ISO (7):
- Gstm2 (glutathione S-transferase mu 2)
- Casq2 (calsequestrin 2)
- Gsto1 (glutathione S-transferase omega 1)
- Clic2 (CLIC family member 2)
- Pde4d (phosphodiesterase 4D)
- Sri (sorcin)
- Hrc (histidine rich calcium binding protein)

Genes annotated directly: acts upstream of or within, ISO (4):
Chd7, Mettl21c, Casq1, Pln

Further genes annotated to more specific terms (9):
- Tmem38b (transmembrane protein 38B)
- Mir133a1 (microRNA 133a-1)
- Fkbp1a (FKBP prolyl isomerase 1A)
- Slc8a1 (solute carrier family 8 member A1)
- Ryr2 (ryanodine receptor 2)
- Ank2 (ankyrin 2)
- Cacna1c (calcium voltage-gated channel subunit alpha1 C)
- Tmem38a (transmembrane protein 38a)
- Asph (aspartate-beta-hydroxylase)
